Transcription factor: HSF1 (heat shock transcription factor 1)
Species: Homo sapiens
Database: ChEA3 tissue library, ovary
Content: genes co-expressed with the factor in samples of this tissue

Co-expressed genes (300):
SHARPIN, PYCR3, GPAA1, MAF1, SLC52A2, ZC3H3, BOP1, SCRIB, PUF60, RECQL4, TONSL, LRRC14, CLUH, EEF1D, MRPS2, ATAD3A, ZFTRAF1, C8orf82, CPSF1, ZNF787, GRWD1, CYC1, THEM6, NOC4L, ENG,
MAP2K2, FBXL6, EXOSC4, SGTA, AGPAT2, GRINA, ARHGAP39, RUVBL2, FBXW5, POLD1, TIGD5, IPO4, NELFB, SMTN, TMEM109, FPGS, PRPF19, NCLN, MED22, NKX2-8, PTBP1, UBE2SP2, HMGA1, TEAD4, TRIM28,
H2AX, NOP53, EGFL7, TMEM250, GSDMD, MCM5, RRS1, FOSL1, MICALL1, KRTAP2-3, LRRC20, ADCK5, EIF5A, RPL8, RPSAP22, RABL6, SNRNP70, TUBB4B, HGH1, PELP1, SLC33A2, HGS, CDC20, RANGAP1, GEMIN4,
NPRL3, GLI4, DPH1, PXN, C11orf68, SRM, ORAI1, MRPL12, GATAD2A, MAP1S, CHMP1A, IFRD2, TCOF1, RPS2, SACK1H, RPS15P5, MRPL38, GNA15, ADRM1, AP2S1, BAX, PPP5C, AKT1S1, ENTR1, JRK,
ARHGDIA, PPP1R16A, NDOR1, ELAC2, NTSR1, TK1, CCDC86, NUDC, BAG6, DVL1, HSPBP1, TRAF2, MPDU1, RBM14, TWF2, PMPCA, PTGES2, SURF6, CDC42EP2, TOMM40, GPS1, PUS1, SOCS1, CCDC85C, SLX9,
CDT1, RRP12, PERM1, ZNF696, MLLT1, WDR5, RRP1, CLTB, ATAD3B, PDLIM7, GAPDH, KIFC2, PKMYT1, BRAT1, TPD52L2, HIRA, SCAF1, MIGA2, DOHH, MED25, NSMF, CIZ1, PHF19, MAP7D1, PLK1,
SMG5, CDC42EP1, PRMT1, MRTO4, ZNF444, TRMT61A, MRPL4, SSNA1, TOR4A, PLEC, RAB1B, EIF3G, YDJC, DAPK3, RBM42, RNF126, BOK, ZNF219, LRFN4, EIF4A1, SLC27A4, RACK1, SNX15, GIT1, PUSL1,
ZMYND19, BATF3, SMG6, RPL13, ZNF707, CD151, C19orf25, ARRDC1, DUS3L, FJX1, ZNF668, GFER, ADM5, PYY2, SF3A2, ZNF598, TRAP1, NAPRT, SLC9A1, CCDC124, MAD1L1, PITX1, MPRIP, FOXM1, DLST,
E2F4, NRGN, SNAPC2, RNF40, DUS1L, RPL28, XRCC3, DDX49, RABAC1, PPIF, TMEM54, NLE1, POLR3H, LIG1, SHPK, GNB2, WDR18, ABI3, DDX56, FASTKD4, TWIST2, DDX54, TUBA1C, GPRIN1, ARFGAP1,
VAX1, RP11-467L13.5, RALY, DYNC2I2, MLST8, NIBAN2, TMEM115, RP11-573D15.1, KPTN, DAZAP1, EPN1, ARFIP2, FBXL19, EIF3B, CPTP, ANKRD63, IRAK1, MED16, CHLSN, B4GALT2, VARS1, OAF, BCKDK, GADD45GIP1, MACROD1,
NT5DC2, UBE2S, KATNB1, C1orf159, MCM2, VPS51, NT5C, PKN3, FOXD1, VAC14, SLC75A1, RPS6KA4, CDC37, G6PC3, SACK1G, ZNF574, FITM1, PAXX, NOC2L, ACOT7, BAIAP2L2, TTLL12, TSPAN4, ASB6, NRBP2,
HNRNPM, YKT6, HRAS, GFUS, DGKZ, RRP7A, TRMT2A, CHTF8, TIMM44, FLII, TELO2, ME3, CDH4, BCAR1, MRPL23, CAMK2N2, KCNG1, ALG1, PAQR4, DGAT1, SENP3-EIF4A1, CTB-50L17.10, SIRT6, CTDNEP1, NHERF2
